Organism: Homo sapiens
Source: Enrichr library Rare Diseases GeneRIF ARCHS4 Predictions
Set type: genes associated with a disease
Resource: https://www.ncbi.nlm.nih.gov/gene/about-generif

Genes (200):
A1BG, A1CF, A2M, ABCB11, ABCB4, ABCC2, ABCC6, ABCG5, ABCG8, ACOT12, ACOX2, ACSM2A, ACSM2B, ACSM5, ADH1A, ADH4, ADH6, AFM, AGT, AGXT, AGXT2, AHSG, AKR1C4, ALB, ALDH4A1,
AMBP, AMDHD1, ANG, ANGPTL3, AOX1, APCS, APOA2, APOA5, APOB, APOC1, APOC2, APOC3, APOC4-APOC2, APOF, APOH, APOM, ARG1, ASGR1, ASGR2, BAAT, BHMT, BHMT2, C2, C2orf72, C3,
C3P1, C4A, C4B, C4BPA, C4B_2, C5, C6, C8A, C8B, C9, CES1, CFB, CFH, CFHR1, CFHR2, CFHR3, CFHR4, CFHR5, CFI, CP, CPB2, CPN1, CYP2A6, CYP2B6, CYP2C18,
CYP2C8, CYP2C9, CYP2D6, CYP2E1, CYP4A11, CYP4A22, CYP4F2, CYP8B1, DPYS, EHHADH, ENTPD5, EPHX1, F11, F12, F13B, F2, F5, F7, F9, FCN2, FETUB, FGA, FGB, FGG, FGL1,
FMO3, FMO5, FTCD, G6PC1, GBP7, GCKR, GJB1, GLYAT, GLYATL1, GLYCTK, GNMT, GYS2, HABP2, HAO1, HAO2, HGD, HGFAC, HNF4A, HP, HPD, HPN, HPR, HPX, HRG, HSD17B6,
HYAL1, INHBC, ITIH1, ITIH2, ITIH3, ITIH4, KNG1, LPA, MASP2, MAT1A, MBL2, MLXIPL, MST1, MST1P2, MTND4P20, NR1H4, NR1I2, ORM1, ORM2, OTC, PAH, PCSK6, PGLYRP2, PIPOX, PLG,
PLGLB2, PON1, POR, PROC, PRODH2, PROS1, RBP4, RBP5, RGN, RP4-608O15.3, RP5-966M1.6, SAA4, SARDH, SDS, SEC16B, SEMA4G, SERPINA1, SERPINA10, SERPINA11, SERPINA4, SERPINA5, SERPINA7, SERPINC1, SERPIND1, SERPINF2,
SLC10A1, SLC13A5, SLC22A1, SLC22A7, SLC25A47, SLC28A1, SLC2A2, SLC38A3, SLC39A14, SLCO1B1, SMLR1, SULT2A1, TAT, TDO2, TF, TFR2, TMPRSS6, UGT1A3, UGT1A4, UGT2B10, UGT2B15, UGT2B4, UGT2B7, UROC1, VTN

Gene list: Factor XIII deficiency
